Organism: Mus musculus
Source: MSigDB 2026.2.Mm, Mammalian Phenotype Ontology

Members (7):
- Chst8 (carbohydrate sulfotransferase 8)
- Abhd2 (abhydrolase domain containing 2)
- Acsl4 (acyl-CoA synthetase long-chain family member 4)
- Mir505 (microRNA 505)
- Aqp8 (aquaporin 8)
- Tgfbr3l (transforming growth factor, beta receptor III-like)
- Tiparp (TCDD-inducible poly(ADP-ribose) polymerase)

Gene set: MP_INCREASED_CORPORA_LUTEA_NUMBER
greater than normal numbers of yellow endocrine body formed in the ovary after follicle rupture in a given oestrous cycle
Exact source: MP:0002681
